U-2-OS
Homo sapiens, Harmonizome dataset COSMIC Cell Line Gene CNV Profiles

Set type: cell line
Association: gene-cell line associations by copy number variation of gene across cell lines
Measurement: copy number variation by microarray

Low copy number (5):
- MAGEA12 (MAGE family member A12)
- CSAG4 (CSAG family member 4 (pseudogene))
- CSAG1 (chondrosarcoma associated gene 1)
- LINC00221 (long independently transcribed non-coding RNA 221)
- DMD (dystrophin)
